# ZFP69 (ZFP69 zinc finger protein)

Organism: Homo sapiens
Source: ChEA3 tissue library, pancreas
Content: genes co-expressed with the factor in samples of this tissue

Co-expressed genes (300):
OSBPL11, STYX, RPA1, LTV1, POLR3G, NOC3L, SLC25A15, DNA2, MIX23, FIGNL1, ZNF239, MYBL1, LIN9, DBF4, PRMT3, G2E3, TAF4B, NKRF, QKI, SPDL1, DHX33, DEPDC1, ZMYM1, SF3A3, ALG10,
RAD54B, RPF2, PARPBP, GTF2E1, FAM81A, USP28, ANP32E, PRIM1, BUB1, NEDD1, ERCC6L, RPAP3, MELK, HENMT1, MSH2, RAD18, TFAM, POLR1E, CENPI, PRIM2, RUMY4, WDR75, DDIAS, NF2, MEMO1,
ARHGAP11A, TTK, ZFP69B, HAT1, TBCE, CSTF2, FAM220A, WASF1, CDC7, SGO2, RUMY2, BCL10, INTS13, ITGB3BP, RP11-564D11.3, ZWILCH, USP39, STRBP, CENPH, TOPBP1, TAF5, HJURP, NDC1, UTP14A, RUMY1,
DSCC1, FBXO5, CEP57L1, CHORDC1, CBX3, CIP2A, BUB1B, NXT2, CAPZA1, LYPLA1, BIRC5, VPS26A, NPM1, ZW10, STIL, CCSAP, DENND10, NOLC1, AIFM1, LRRC40, RNF182, CPSF3, DLGAP5, WDCP, ECT2,
IPO11, KIF14, ADORA2B, CBL, EXOSC2, CCT4, RGS20, DTD2, TMEM237, ZNF280C, PAK2, ZNF367, AFG2B, EIF3J, PHF6, ZNF354A, C18orf54, ALKBH8, CEP55, CDC23, MAP7D3, UTP18, HNRNPF, DUXAP8, CEP20,
ITPRIPL1, ANLN, PRAME, SLC25A43, LYAR, MIR1915HG, KIF23, KNSTRN, CDK1, KNL1, RRM2, HMGN4, TTC27, HOXB7, LRPPRC, NDC80, CKAP2, SLC35F2, MIMS1, PABIR2, RFLNB, PLK4, DTL, RHEBL1, ARHGAP19,
TSR1, PDHX, GPSM2, NEK2, TYMS, OIP5, MOB1A, CDK19, EED, KIF18A, SUV39H2, DCLRE1B, WDHD1, MAT2B, CCDC138, GMPS, FAM216A, WDR36, SHCBP1, TPI1P2, CNOT6, PCOLCE2, SMS, KIF11, CCT6A,
SUZ12, TCP1, HASPIN, BZW2, TCFL5, CDCA7, NOL10, KIF4A, SMNDC1, TRIP13, CENPA, IMMT, NUSAP1, CENPN, NCAPG, PGM2, WDR12, UBE2G1, RFC4, NSMAF, NEMP1, GINS1, TPX2, CCNA2, OTUD6B,
MRPS35, NFYB, BLM, SASS6, RFC3, NCAPG2, CKAP2L, POC5, PPAT, ZNHIT6, DKC1, YBX1, ORC2, C5orf34, KIF2C, CEP70, MRE11, WT1, TMPO, CDCA7L, S1PR5, TWNK, SIX1, SLC35G1, CEP85,
HSF2BP, RACGAP1, MAD2L1, RMI1, PDCD2, AURKA, RUVBL1, KPNA2, ADAT2, MND1, CDCA8, RP2, KPNB1, VRK1, ATIC, ORC1, SAAL1, SERBP1, DLX1, NCBP2, DSN1, E2F3, BMS1P8, C1orf174, KLHL4,
HMMR, DCUN1D5, ASCC1, HEATR1, P2RX5, MCM6, ZNF485, MTFR1, RNASEH1, CKAP5, PIMREG, AUNIP, DLAT, KIF15, USP1, ORC3, VIM, BUB3, FBXO28, ACTL6A, CD109, RYK, PPP1CC, TNNT1, KATNA1,
FKBP1A, UBLCP1, ABRAXAS2, NCAPH, TIMM50, PPIH, ZNF30, KIF20B, POLE2, DEPDC7, CCDC15, PPP1R14A, MT1A, HES7, RECQL, HYLS1, DHFR, GRPEL2, GATA2, VTA1, JADE3, DLX3, HSPD1, GLMN, PRC1
